Organism: Homo sapiens
Source: DSigDB
Evidence: kinase inhibitor profiling, GSK panel

Targets (2):
- EGFR (epidermal growth factor receptor): 8.55% of control activity at 1uM
- ERBB4 (erb-b2 receptor tyrosine kinase 4): -6.72% of control activity at 0.1uM; -30.37% of control activity at 1uM

Compound: GSK238063A
